GO0051539 4 iron 4 sulfur cluster binding
Homo sapiens, miEAA, miRWalk GO mature

microRNAs (41):
- hsa-let-7a-5p
- hsa-let-7b-5p
- hsa-let-7e-5p
- hsa-miR-1-3p
- hsa-miR-106b-5p
- hsa-miR-1226-3p
- hsa-miR-124-3p
- hsa-miR-125b-2-3p
- hsa-miR-125b-5p
- hsa-miR-146a-5p
- hsa-miR-16-5p
- hsa-miR-17-5p
- hsa-miR-182-5p
- hsa-miR-183-5p
- hsa-miR-192-5p
- hsa-miR-193b-3p
- hsa-miR-21-5p
- hsa-miR-215-5p
- hsa-miR-221-3p
- hsa-miR-222-3p
- hsa-miR-24-3p
- hsa-miR-26a-5p
- hsa-miR-26b-5p
- hsa-miR-30a-5p
- hsa-miR-320a-3p
- hsa-miR-324-5p
- hsa-miR-340-5p
- hsa-miR-34a-5p
- hsa-miR-378a-5p
- hsa-miR-423-3p
- hsa-miR-425-5p
- hsa-miR-455-3p
- hsa-miR-484
- hsa-miR-615-3p
- hsa-miR-744-5p
- hsa-miR-9-5p
- hsa-miR-92a-3p
- hsa-miR-93-5p
- hsa-miR-940
- hsa-miR-98-5p
- hsa-miR-99a-5p
